Organism: Homo sapiens
Source: Harmonizome dataset DISEASES Curated Gene-Disease Association Evidence Scores
Set type: disease
Association: gene-disease associations by integrating evidence from manual literature curation
Measurement: association by literature curation

Genes (12):
- NFKB2 (nuclear factor kappa B subunit 2)
- TNFRSF13B (TNF receptor superfamily member 13B)
- BTK (Bruton tyrosine kinase)
- LRBA (LPS responsive beige-like anchor protein)
- MS4A1 (membrane spanning 4-domains A1)
- TNFRSF13C (TNF receptor superfamily member 13C)
- PROS1 (protein S)
- CD81 (CD81 molecule)
- ICOS (inducible T cell costimulator)
- CR2 (complement C3d receptor 2)
- CD19 (CD19 molecule)
- PRKCD (protein kinase C delta)

Gene set: blood protein disease
